Organism: Drosophila melanogaster
Source: FlyBase phenotype annotations (phenotypic class, or the anatomical structure affected)

Genes whose perturbation gives this phenotype (7):
- Abd-B (Abdominal B): Abd-B<Uab-1> PMID:8555109; Abd-B<iab8-rv185> PMID:16453854; Abd-B<iab8-rv96> PMID:16453854; 13 more
- cad (caudal): cad<2> (somatic clone) PMID:10476966
- dpp (decapentaplegic): dpp<hr4> PMID:6804094; dpp<d2> PMID:6804094; dpp<hr27> PMID:6804094; 2 more
- dsx (doublesex): dsx<T>; dsx<M>; dsx<D>
- ken (ken and barbie): ken<1> PMID:14518006
- sim (single-minded): sim<J1-47> PMID:12221007
- tra2 (transformer 2): tra2<ts1> (heat sensitive) PMID:11245569; tra2<ts1> (heat sensitive) PMID:28305899

Further genes annotated to more specific terms (9):
- trx (trithorax)
- bi (bifid)
- her (hermaphrodite)
- Pka-C1 (Protein kinase, cAMP-dependent, catalytic subunit 1)
- smo (smoothened)
- cos (costa)
- Dll (Distal-less)
- ptc (patched)
- vir (virilizer)

Phenotype: female analia
Set of female external structures, originating from segment 10, that makes up the anal apparatus (McQueen et al., 2022). It develops from the female genital disc (McQueen et al., 2022).
Identifier: FBbt:00004824
Synonyms: female proctiger
Parent terms: is a analia; is a ventral ectoderm derivative; is a female-specific anatomical entity; part of female terminalia
Child terms with annotated genes: epiproct (10); hypoproct (4)
